LPCAT1
Homo sapiens, miEAA, NPInter mature

microRNAs (33):
- hsa-miR-17-3p
- hsa-miR-18b-3p
- hsa-miR-409-3p
- hsa-miR-193b-3p
- hsa-miR-876-3p
- hsa-miR-18a-3p
- hsa-miR-654-3p
- hsa-miR-4276
- hsa-miR-30e-3p
- hsa-miR-512-3p
- hsa-miR-3163
- hsa-miR-590-3p
- hsa-miR-2115-3p
- hsa-miR-361-3p
- hsa-miR-30d-3p
- hsa-miR-519e-3p
- hsa-miR-30c-1-3p
- hsa-miR-943
- hsa-miR-193a-3p
- hsa-miR-3176
- hsa-miR-3187-3p
- hsa-miR-30b-3p
- hsa-miR-3160-3p
- hsa-miR-3155a
- hsa-miR-30a-3p
- hsa-miR-186-3p
- hsa-miR-205-3p
- hsa-miR-205-5p
- hsa-miR-484
- hsa-miR-515-3p
- hsa-miR-134-5p
- hsa-miR-3167
- hsa-miR-3118
